microRNA set: WP694 Arylamine metabolism
Species: Homo sapiens
Database: miEAA, miRWalk Pathways mature

microRNAs (4):
hsa-miR-26b-5p hsa-miR-25-3p hsa-let-7b-5p hsa-miR-631
